Transcription factor: ZNF57 (zinc finger protein 57)
Species: Homo sapiens
Database: ChEA3 tissue library, osteoblast
Content: genes co-expressed with the factor in samples of this tissue

Co-expressed genes (300):
PIK3R4, AFG3L2, SDAD1, AL022067.1, ZNF823, PRDM10, UBE3C, SELENOI, SLC71A1, NRBP1, CLTC, DENND5A, ZNF398, FASTKD5, ARMCX5, MAPK1, AMOTL1, MFAP3, NSUN3, C9orf72, AP1G1, RP11-598P20.3, TOMM70, EAF1, PANX1,
UBR1, RPS6KC1, ZNF304, ZNF132, LEMD3, ASTE1, ACSL4, FASTKD2, OPA1, MIEF1, POLR3B, ELOA, ANO6, SLC35B4, PRDM4, SLC25A44, EXOC8, ZDHHC5, ZNF551, DNAJC3, CANX, AGK, IPPK, AREL1, CAMSAP1,
IQGAP1, SYNJ2, ASXL2, YWHAG, USP38, UTP25, ENTPD7, TAF2, ZNF799, DHX57, ZNF879, UBN1, DDI2, OSCP1, SPTLC2, TNPO3, ZNF155, CDK12, RELCH, FRMD6, PALS1, CAPRIN1, USP46, TMTC3, ZBTB6,
CUL2, SLC25A13, G3BP1, NAA25, RTL6, HEATR1, TNPO1, VANGL1, PLEKHB2, DHX29, MTDH, TMEM181, DCAF1, SH3BP4, LUZP1, ZNF14, PPP1R3D, MACO1, ATR, POGK, TMEM185B, EARS2, ZMPSTE24, GAPVD1, ACLY,
RRN3, GPRASP3, ADAT1, ZNF433, CHMP7, PRH1-PRR4, SH3PXD2B, ADAM12, WDCP, MTMR12, PITRM1, CDYL2, EXTL3, WDR47, AFF4, KAT14, LMTK2, LINS1, VSTM4, ZNF41, RP11-113D6.10, TMED8, BCLAF1, ISY1-RAB43, PTBP3,
NUFIP2, LRP12, MAPK6, FAM168B, COPA, ATP8A1, ARCN1, ANO10, URB2, WWP1, SLC22A16, ZNF597, BTBD7, XPO4, ELMO2, STAM, CCNT1, E2F3, SMARCAD1, SRPRB, OCRL, ZNF136, PARG, ZNRF3, HTR7,
FKBP15, CFAP157, TRAPPC10, BAG5, TNFSF9, MTMR9, PDIK1L, SPTLC1, UTP20, ZKSCAN2, NOL10, PALM2AKAP2, BMPR1B, ARL4C, ZNF134, POLR1A, DYNC1H1, CHUK, ALDH1A3, CCNJ, EXT1, EDEM3, NECAP1, UBQLN1, CHM,
PABPC5, SETD7, RNF216, RNGTT, ZBTB24, RAB10, TXNDC16, TATDN2P2, PRKAR2A, CCNY, ZSCAN32, ALG6, ZBTB33, AMMECR1, CUL1, GFM1, TAF5L, COPB1, KPNA1, ZNF416, AKAP1, GTF3C4, KIF1B, SYNC, GSPT2,
RASA3, SCFD2, ABHD17B, MED1, DYRK2, FHAD1, MTPN, ZNF317, SMURF1, ELFN1, OSBPL11, CEP170, COP1, ELOVL4, RMC1, PURB, ZNF625-ZNF20, SMAD7, UBR3, POLR1F, TBC1D14, RIT1, ZNF845, FOXN2, TASOR2,
GNA13, SLC9A6, KLHL20, GPAT4, MTMR6, XXYLT1, XPNPEP1, ARHGAP35, GCN1, MYOF, CAMKMT, CDC42SE2, MAGT1, ASB7, MLEC, JADE3, FBXO28, SEC31A, CCDC47, ABRAXAS2, ZNF92, GJA1, NUTM2G, ZBTB21, RP11-701H24.9,
KPNA3, ZNF443, SBNO1, DDX20, CDC42, CDC14A, MTM1, TRIP12, KLF12, CCSER2, KLHL9, RP11-73M18.2, CHD1, ACTR3, ZNF275, AZIN1, JKAMP, TAF4B, JAK1, FBXO30, NSF, TRIO, FAM78A, EXOC1, ARFGEF2,
GNG12, ZNF81, VCP, ANKRD17, YOD1, ZNF587B, PHAF1, ZNF697, ABCF2, MGAT2, TMEM62, PBRM1, AC006116.27, PIGM, TRAF6, REP15, CAMSAP2, U47924.6, POFUT1, IDE, ZNF112, PIP4K2C, ZBTB39, MIER3, TPP2
